Organism: Homo sapiens
Source: miEAA, GO Annotations indirect mature

microRNAs (2):
hsa-let-7b-5p hsa-miR-19b-3p

microRNA set: [methionine synthase] reductase activity (GO:0030586)
